Organism: Gallus gallus
Source: Gene Ontology annotations
Aspect: cellular component
Evidence codes: IBA biological aspect of ancestor

Genes annotated directly (1):
- CASP1 (caspase 1): part of, IBA

GO term: AIM2 inflammasome complex
An inflammasome complex that consists of AIM2, ASC, and caspase-1. AIM2 is a member of the HN-200 protein family that appears to be the sensor of cytosolic double-stranded DNA.
Identifier: GO:0097169
Parent terms: is a canonical inflammasome complex
